microRNA set: PGAP1
Species: Homo sapiens
Database: miEAA, NPInter mature

microRNAs (10):
hsa-miR-374b-3p, hsa-miR-889-3p, hsa-miR-374a-3p, hsa-miR-409-5p, hsa-miR-371a-3p, hsa-miR-490-3p, hsa-miR-892c-3p, hsa-miR-655-3p, hsa-miR-335-3p, hsa-miR-4644
